microRNA set: AGAGCAG
Species: Homo sapiens
Database: miEAA, miRBase Seed family mature

microRNAs (1):
hsa-miR-2278
